M12.11 Erythrocytes
Homo sapiens, BloodGen3 blood transcription modules

Module aggregate: A37
Method: co-expression across 16 blood transcriptome conditions

Genes (24):
ALDH5A1, BNIP3L, DNAJA4, GFUS, HBD, ISCA1P1, LOC389293, HS.105618, HS.291319, MIMS2, MPP1, MXI1, PRDX2, RAB2B, RAD23A, RIOK3, RPIA, SIAH2, SLC1A5, TFDP1, TRAK2, UBE2O, VCF1, YOD1
